AKNAD1 (Homo sapiens): relations recorded in MSigDB transcription factor motif sets

AKNAD1 has its expression controlled by AR; CEBPA; NR3C1.